MP_DILATED_DORSAL_AORTA
Mus musculus, MSigDB 2026.2.Mm, Mammalian Phenotype Ontology

stretched or widened aperture of the luminal space of one or both of the pair of arterial structures of the embryo that supplies each developing somite via efferent segmental arteries; the dorsal aortae articulate with the umbilical arteries, which return mixed blood to the villi of the chorion for reoxygenation

Exact source: MP:0004068

Members (18):
- Mef2c (myocyte enhancer factor 2C)
- Smad5 (SMAD family member 5)
- Kat7 (K(lysine) acetyltransferase 7)
- Zmiz1 (zinc finger, MIZ-type containing 1)
- Acvrl1 (activin A receptor, type II-like 1)
- Cxadr (coxsackie virus and adenovirus receptor)
- Pnpla6 (patatin-like phospholipase domain containing 6)
- Cdh5 (cadherin 5)
- Ccn1 (cellular communication network factor 1)
- Hif1a (hypoxia inducible factor 1, alpha subunit)
- Ccm2 (cerebral cavernous malformation 2)
- Ngfr (nerve growth factor receptor (TNFR superfamily, member 16))
- Scx (scleraxis scleraxis bHLH transcription factor)
- Tll1 (tolloid-like)
- Rasip1 (Ras interacting protein 1)
- Tal1 (T cell acute lymphocytic leukemia 1)
- Bmp10 (bone morphogenetic protein 10)
- Mycn (Mycn proto-oncogene, bHLH transcription factor)
